Disease: dilated cardiomyopathy 1L
Species: Homo sapiens
Database: Rat Genome Database disease ontology annotations
Description: A dilated cardiomyopathy that has material basis in mutations in the SGCD gene on chromosome 5q33.2-q33.3.
Identifier: DOID:0110436
Synonyms: CMD1L
Parent terms: is a monogenic disease; is a dilated cardiomyopathy
Evidence codes: EXP inferred from experiment; IAGP association of genotype and phenotype; ISS sequence or structural similarity

Genes annotated directly (1):
- SGCD (sarcoglycan delta): EXP from CTD; IAGP from ClinVar; IAGP from OMIM; 7 more
